Regulon: ERF38 binding targets
Species: Arabidopsis thaliana
Database: Plant Cistrome DAP-seq (O'Malley et al. 2016)
Family: AP2EREBP
Product: ERF family protein 38
GEO sample: GSM1925100
Assay: DAP-seq on native, methylated leaf genomic DNA
Peaks: 5518
Target rule: peak summit from 1,000 bp upstream to 200 bp downstream of the gene start

Genes with a peak near their start (2048):
3xHMG-box1, 3xHMG-box2, AAE14, AAO3, AAR3, ABA2, ABCB1, ABCB16, ABCB9, ABCG12, ABCG19, ABCG31, ABCG41, ABCG5, ABCI15, ABCI16, ABCI21, ABO5, ABR1, ACBP4, ACBP5, ACD1-LIKE, ACD32.1, ACHT3, ACO1,
ACR7, ADK1, ADS2, ADT1, AFH1, AGD6, AGD8, AGF1, AGL103, AGL14, AGL15, AGL30, AGL31, AGL71, AGL75, AGP17, AGP18, AGP6, AGT2, AHP5, AIG2L, AIRP2, AK-LYS1, AKR2, AKRP,
ALC, ALE2, ALF4, ALG12, ALMT9, AMK2, AMR1, AMT1;3, AN, ANT1, AP4.3A, APC4, APE1, APG8A, APL, APRL4, APTX, ARF17, ARF18, ARI8, ARIA, ASA2, ASHR2, AT-P4H-1, AT1G01230,
AT1G01350, AT1G01471, AT1G01810, AT1G01870, AT1G01930, AT1G01940, AT1G02070, AT1G02305, AT1G02330, AT1G02370, AT1G02380, AT1G02540, AT1G02550, AT1G02710, AT1G02960, AT1G02965, AT1G03020, AT1G03022, AT1G03350, AT1G04200, AT1G04430, AT1G04670, AT1G04684, AT1G04910, AT1G04930,
AT1G04945, AT1G04985, AT1G05136, AT1G05380, AT1G05860, AT1G06000, AT1G06010, AT1G06148, AT1G06330, AT1G06640, AT1G06720, AT1G06730, AT1G07030, AT1G07500, AT1G07728, AT1G07870, AT1G07901, AT1G08005, AT1G08165, AT1G08210, AT1G08710, AT1G08845, AT1G08870, AT1G08890, AT1G09730,
AT1G10090, AT1G10690, AT1G10747, AT1G10865, AT1G11100, AT1G11110, AT1G11125, AT1G11380, AT1G11550, AT1G11560, AT1G11640, AT1G11740, AT1G11785, AT1G11850, AT1G11930, AT1G12064, AT1G12380, AT1G12440, AT1G12500, AT1G13350, AT1G13370, AT1G13390, AT1G13608, AT1G13820, AT1G13930,
AT1G14590, AT1G14670, AT1G14680, AT1G14780, AT1G15140, AT1G15150, AT1G15590, AT1G15825, AT1G15830, AT1G16445, AT1G16520, AT1G16680, AT1G16705, AT1G16840, AT1G16850, AT1G17350, AT1G17620, AT1G17630, AT1G17670, AT1G18415, AT1G18430, AT1G18440, AT1G18486, AT1G18490, AT1G19190,
AT1G19400, AT1G19410, AT1G19500, AT1G19530, AT1G19680, AT1G19960, AT1G19970, AT1G19980, AT1G20480, AT1G20490, AT1G20530, AT1G20990, AT1G21010, AT1G21050, AT1G21790, AT1G22065, AT1G22410, AT1G22720, AT1G22730, AT1G23074, AT1G23180, AT1G23220, AT1G23250, AT1G23270, AT1G23300,
AT1G23410, AT1G23560, AT1G24290, AT1G24600, AT1G25320, AT1G25400, AT1G26100, AT1G26640, AT1G26650, AT1G26660, AT1G27135, AT1G27150, AT1G27210, AT1G27710, AT1G27990, AT1G28530, AT1G28540, AT1G28570, AT1G28580, AT1G28610, AT1G28650, AT1G28680, AT1G28685, AT1G29030, AT1G29270,
AT1G29290, AT1G29470, AT1G29530, AT1G29540, AT1G29720, AT1G29785, AT1G29790, AT1G30800, AT1G31150, AT1G31240, AT1G31720, AT1G32290, AT1G32928, AT1G33170, AT1G33250, AT1G33265, AT1G33415, AT1G34315, AT1G36150, AT1G44414, AT1G44770, AT1G44780, AT1G45248, AT1G47271, AT1G47340,
AT1G47655, AT1G48590, AT1G48750, AT1G49140, AT1G49200, AT1G49280, AT1G49390, AT1G49475, AT1G49650, AT1G49750, AT1G50270, AT1G50450, AT1G50980, AT1G51370, AT1G51410, AT1G51720, AT1G52100, AT1G52342, AT1G52510, AT1G53010, AT1G53060, AT1G53200, AT1G53210, AT1G53400, AT1G53542,
AT1G53760, AT1G53780, AT1G54050, AT1G54420, AT1G54520, AT1G54890, AT1G55040, AT1G55365, AT1G55625, AT1G55630, AT1G55820, AT1G56080, AT1G56085, AT1G56540, AT1G58037, AT1G58170, AT1G58235, AT1G60380, AT1G60505, AT1G60525, AT1G60545, AT1G61575, AT1G62330, AT1G62422, AT1G62490,
AT1G62730, AT1G63240, AT1G63820, AT1G63830, AT1G64490, AT1G64500, AT1G65070, AT1G65080, AT1G65950, AT1G66360, AT1G66820, AT1G66870, AT1G67280, AT1G67590, AT1G67820, AT1G67920, AT1G67950, AT1G68340, AT1G68470, AT1G68568, AT1G68770, AT1G68820, AT1G69080, AT1G70150, AT1G70650,
AT1G71410, AT1G71420, AT1G71430, AT1G71760, AT1G71828, AT1G71850, AT1G71950, AT1G72070, AT1G72110, AT1G72120, AT1G72160, AT1G72170, AT1G72175, AT1G72530, AT1G73020, AT1G73750, AT1G73875, AT1G73885, AT1G73940, AT1G74370, AT1G74410, AT1G74545, AT1G74730, AT1G75000, AT1G75090,
AT1G75295, AT1G75460, AT1G75670, AT1G75860, AT1G75870, AT1G75900, AT1G76020, AT1G76185, AT1G76380, AT1G76640, AT1G76740, AT1G76880, AT1G76970, AT1G77010, AT1G77600, AT1G77680, AT1G77780, AT1G77880, AT1G78010, AT1G78040, AT1G78070, AT1G78280, AT1G78480, AT1G78560, AT1G78620,
AT1G78760, AT1G78780, AT1G79030, AT1G79160, AT1G79170, AT1G79290, AT1G79300, AT1G79660, AT1G80060, AT1G80130, AT1G80380, AT1G80500, AT1G80930, AT1G80940, AT2G01010, AT2G01023, AT2G01422, AT2G01480, AT2G01680, AT2G01720, AT2G02061, AT2G02780, AT2G03370, AT2G03380, AT2G04080,
AT2G04090, AT2G04100, AT2G04190, AT2G04280, AT2G05260, AT2G05500, AT2G05510, AT2G05590, AT2G05812, AT2G05920, AT2G07687, AT2G10602, AT2G11005, AT2G11462, AT2G13440, AT2G13660, AT2G13960, AT2G14045, AT2G14255, AT2G14846, AT2G15345, AT2G16750, AT2G17442, AT2G17845, AT2G17930,
AT2G17940, AT2G18193, AT2G19410, AT2G19630, AT2G19850, AT2G20495, AT2G20635, AT2G20780, AT2G20784, AT2G20830, AT2G20835, AT2G20940, AT2G21130, AT2G21180, AT2G21187, AT2G21480, AT2G21690, AT2G21700, AT2G22270, AT2G22280, AT2G22340, AT2G22795, AT2G22900, AT2G23118, AT2G23120,
AT2G23348, AT2G23390, AT2G23840, AT2G24230, AT2G24410, AT2G24545, AT2G24560, AT2G24615, AT2G24780, AT2G24945, AT2G25130, AT2G25200, AT2G25530, AT2G25697, AT2G25735, AT2G25737, AT2G25760, AT2G26050, AT2G26692, AT2G27360, AT2G27750, AT2G28130, AT2G28720, AT2G29520, AT2G29620,
AT2G29654, AT2G30560, AT2G30680, AT2G31005, AT2G31010, AT2G31218, AT2G31220, AT2G31940, AT2G32070, AT2G32170, AT2G32350, AT2G33051, AT2G33260, AT2G33410, AT2G33550, AT2G33690, AT2G33705, AT2G34100, AT2G34300, AT2G34380, AT2G34530, AT2G34970, AT2G36130, AT2G36220, AT2G36300,
AT2G36320, AT2G36570, AT2G36571, AT2G36580, AT2G36695, AT2G36970, AT2G37020, AT2G37200, AT2G37310, AT2G37320, AT2G37580, AT2G37585, AT2G37980, AT2G38025, AT2G38030, AT2G38152, AT2G38365, AT2G38630, AT2G38730, AT2G38870, AT2G39240, AT2G39360, AT2G39600, AT2G39710, AT2G40116,
AT2G40130, AT2G40200, AT2G40233, AT2G40280, AT2G40400, AT2G40600, AT2G40760, AT2G40770, AT2G40780, AT2G41178, AT2G41342, AT2G41600, AT2G41610, AT2G41710, AT2G41760, AT2G41800, AT2G42170, AT2G42270, AT2G42290, AT2G42300, AT2G42320, AT2G42425, AT2G42450, AT2G42520, AT2G42550,
AT2G42920, AT2G43140, AT2G43235, AT2G43580, AT2G43850, AT2G44040, AT2G44060, AT2G44210, AT2G44630, AT2G44640, AT2G44830, AT2G45161, AT2G45434, AT2G45460, AT2G45590, AT2G45620, AT2G45700, AT2G45710, AT2G45730, AT2G45780, AT2G45820, AT2G45990, AT2G46120, AT2G46170, AT2G46200,
AT2G46290, AT2G46490, AT2G46520, AT2G46535, AT2G46900, AT2G46915, AT2G47610, AT2G47830, AT2G47844, AT2G47850, AT2G47960, AT3G01060, AT3G01160, AT3G01170, AT3G01210, AT3G01325, AT3G01430, AT3G01572, AT3G01620, AT3G01705, AT3G01810, AT3G01850, AT3G01860, AT3G01930, AT3G02250,
AT3G02640, AT3G02645, AT3G02740, AT3G02900, AT3G03280, AT3G03405, AT3G03410, AT3G03420, AT3G03580, AT3G03847, AT3G03852, AT3G03890, AT3G03920, AT3G03990, AT3G04040, AT3G04140, AT3G04270, AT3G04650, AT3G04780, AT3G04890, AT3G05130, AT3G05170, AT3G05510, AT3G05570, AT3G06150,
AT3G06160, AT3G06170, AT3G06320, AT3G06640, AT3G06770, AT3G06778, AT3G07000, AT3G07010, AT3G07025, AT3G07200, AT3G07340, AT3G07870, AT3G08810, AT3G08910, AT3G08920, AT3G09030, AT3G09190, AT3G09310, AT3G09440, AT3G09505, AT3G09540, AT3G09550, AT3G09585, AT3G09630, AT3G09750,
AT3G09980, AT3G10439, AT3G10440, AT3G10526, AT3G10810, AT3G11280, AT3G11285, AT3G11591, AT3G12345, AT3G12350, AT3G12502, AT3G12950, AT3G13140, AT3G13175, AT3G13310, AT3G13500, AT3G13594, AT3G13700, AT3G13840, AT3G13910, AT3G14430, AT3G14431, AT3G14820, AT3G14890, AT3G15055,
AT3G15180, AT3G15200, AT3G15240, AT3G15251, AT3G15290, AT3G15480, AT3G15570, AT3G15630, AT3G16010, AT3G16350, AT3G17080, AT3G17130, AT3G17400, AT3G17640, AT3G17720, AT3G17920, AT3G18230, AT3G18250, AT3G18310, AT3G18362, AT3G18535, AT3G18670, AT3G18680, AT3G18870, AT3G18880,
AT3G19274, AT3G19340, AT3G19370, AT3G19500, AT3G19520, AT3G19560, AT3G19630, AT3G19920, AT3G19990, AT3G20360, AT3G20390, AT3G20710, AT3G20720, AT3G21460, AT3G21620, AT3G21950, AT3G22070, AT3G22180, AT3G22421, AT3G22510, AT3G22980, AT3G23090, AT3G23160, AT3G23300, AT3G23750,
AT3G23760, AT3G23770, AT3G24150, AT3G24190, AT3G24530, AT3G24600, AT3G24840, AT3G24850, AT3G25060, AT3G25210, AT3G25580, AT3G25805, AT3G25880, AT3G26080, AT3G26110, AT3G26115, AT3G26130, AT3G26470, AT3G26590, AT3G26700, AT3G26930, AT3G26950, AT3G27025, AT3G27120, AT3G27416,
AT3G27420, AT3G27865, AT3G28140, AT3G28330, AT3G28430, AT3G28700, AT3G29240, AT3G29300, AT3G30460, AT3G41761, AT3G41762, AT3G41979, AT3G42148, AT3G42150, AT3G43220, AT3G43583, AT3G44140, AT3G44798, AT3G44800, AT3G44840, AT3G44950, AT3G44970, AT3G45770, AT3G45965, AT3G46570,
AT3G47800, AT3G48120, AT3G48460, AT3G48550, AT3G48600, AT3G48800, AT3G48810, AT3G49230, AT3G49830, AT3G49925, AT3G49970, AT3G50140, AT3G50270, AT3G50650, AT3G50651, AT3G50682, AT3G50790, AT3G50845, AT3G50850, AT3G50860, AT3G50925, AT3G51090, AT3G51180, AT3G51220, AT3G51265,
AT3G51270, AT3G51390, AT3G51500, AT3G51510, AT3G51750, AT3G52285, AT3G52470, AT3G52480, AT3G52680, AT3G53140, AT3G53400, AT3G53402, AT3G53600, AT3G53820, AT3G53890, AT3G53930, AT3G54510, AT3G54625, AT3G54630, AT3G54804, AT3G54910, AT3G54940, AT3G55290, AT3G55350, AT3G55680,
AT3G55840, AT3G55920, AT3G55930, AT3G55940, AT3G56120, AT3G56260, AT3G56270, AT3G56740, AT3G57470, AT3G57480, AT3G57540, AT3G57570, AT3G57780, AT3G58180, AT3G58820, AT3G59052, AT3G60300, AT3G60730, AT3G60750, AT3G60897, AT3G60980, AT3G61010, AT3G61200, AT3G61420, AT3G61560,
AT3G61720, AT3G61826, AT3G61827, AT3G61829, AT3G62200, AT3G62620, AT3G62810, AT4G00030, AT4G00160, AT4G00467, AT4G01270, AT4G01400, AT4G01410, AT4G02370, AT4G02420, AT4G02540, AT4G02655, AT4G02820, AT4G03460, AT4G03480, AT4G03610, AT4G05070, AT4G05270, AT4G07950, AT4G07965,
AT4G08330, AT4G08540, AT4G08555, AT4G08867, AT4G09340, AT4G09560, AT4G09580, AT4G09649, AT4G10030, AT4G10130, AT4G10140, AT4G10270, AT4G10330, AT4G10740, AT4G10940, AT4G11040, AT4G11270, AT4G11845, AT4G11870, AT4G11876, AT4G12290, AT4G12650, AT4G12731, AT4G12735, AT4G12890,
AT4G13110, AT4G13130, AT4G13400, AT4G13590, AT4G13615, AT4G13720, AT4G13990, AT4G14090, AT4G14096, AT4G14100, AT4G14290, AT4G14300, AT4G14320, AT4G14330, AT4G14360, AT4G14530, AT4G14695, AT4G15120, AT4G16140, AT4G16190, AT4G16240, AT4G16490, AT4G16500, AT4G16510, AT4G16748,
AT4G16970, AT4G16980, AT4G17100, AT4G17180, AT4G17260, AT4G17453, AT4G17540, AT4G17718, AT4G17760, AT4G18030, AT4G18520, AT4G18530, AT4G19191, AT4G19270, AT4G19410, AT4G19670, AT4G20030, AT4G20080, AT4G20210, AT4G20220, AT4G20840, AT4G21520, AT4G21580, AT4G21740, AT4G21890,
AT4G21926, AT4G22165, AT4G22265, AT4G22290, AT4G22350, AT4G22360, AT4G22380, AT4G23030, AT4G23420, AT4G23520, AT4G23540, AT4G24160, AT4G24170, AT4G24231, AT4G24790, AT4G25550, AT4G25660, AT4G26040, AT4G26480, AT4G27560, AT4G27585, AT4G27720, AT4G27880, AT4G28460, AT4G28550,
AT4G28920, AT4G28930, AT4G29310, AT4G29390, AT4G29400, AT4G29440, AT4G29630, AT4G30097, AT4G30100, AT4G30150, AT4G30780, AT4G31420, AT4G31430, AT4G31441, AT4G31760, AT4G31830, AT4G31875, AT4G32272, AT4G32530, AT4G33060, AT4G33070, AT4G33660, AT4G33930, AT4G33960, AT4G34090,
AT4G34265, AT4G34272, AT4G34412, AT4G34415, AT4G34480, AT4G34960, AT4G35025, AT4G35030, AT4G35820, AT4G36010, AT4G36032, AT4G36245, AT4G36510, AT4G36580, AT4G36660, AT4G36840, AT4G37445, AT4G37550, AT4G37660, AT4G37895, AT4G38090, AT4G38092, AT4G38260, AT4G38380, AT4G38401,
AT4G38405, AT4G38410, AT4G38552, AT4G38560, AT4G38810, AT4G39170, AT4G39795, AT4G39810, AT4G39820, AT4G39838, AT4G39952, AT5G01670, AT5G01740, AT5G01780, AT5G01790, AT5G01881, AT5G01910, AT5G01970, AT5G02450, AT5G02615, AT5G02870, AT5G02960, AT5G03030, AT5G03100, AT5G03640,
AT5G03660, AT5G03810, AT5G04160, AT5G04170, AT5G05180, AT5G05190, AT5G05240, AT5G05300, AT5G05310, AT5G05330, AT5G05550, AT5G05570, AT5G05790, AT5G06440, AT5G06700, AT5G06750, AT5G06755, AT5G07135, AT5G07140, AT5G07570, AT5G07950, AT5G07960, AT5G08200, AT5G08315, AT5G08320,
AT5G08390, AT5G09380, AT5G09390, AT5G09540, AT5G10110, AT5G10130, AT5G10700, AT5G10710, AT5G10820, AT5G10900, AT5G10910, AT5G11225, AT5G11230, AT5G11416, AT5G11570, AT5G11580, AT5G11770, AT5G11850, AT5G11900, AT5G11980, AT5G12100, AT5G12270, AT5G13030, AT5G13200, AT5G13260,
AT5G13340, AT5G13350, AT5G13830, AT5G14011, AT5G14050, AT5G14370, AT5G14440, AT5G14450, AT5G14540, AT5G14680, AT5G15040, AT5G15060, AT5G15070, AT5G15140, AT5G15581, AT5G15740, AT5G15750, AT5G15820, AT5G15910, AT5G16160, AT5G16210, AT5G16810, AT5G17070, AT5G17460, AT5G17540,
AT5G17570, AT5G17830, AT5G18220, AT5G18260, AT5G18525, AT5G18540, AT5G18700, AT5G18850, AT5G19025, AT5G19840, AT5G20160, AT5G20225, AT5G20580, AT5G20890, AT5G21020, AT5G21080, AT5G21090, AT5G21100, AT5G21940, AT5G22070, AT5G22100, AT5G22490, AT5G22620, AT5G22820, AT5G22875,
AT5G23360, AT5G23430, AT5G23520, AT5G23610, AT5G23920, AT5G23950, AT5G24200, AT5G24340, AT5G24500, AT5G24570, AT5G24990, AT5G25070, AT5G25080, AT5G25640, AT5G25750, AT5G25800, AT5G26260, AT5G26740, AT5G27370, AT5G27980, AT5G28442, AT5G33280, AT5G35698, AT5G35870, AT5G35960,
AT5G37480, AT5G37550, AT5G38240, AT5G38340, AT5G38670, AT5G38720, AT5G38730, AT5G39090, AT5G39365, AT5G39370, AT5G39410, AT5G39730, AT5G39940, AT5G40310, AT5G40540, AT5G40620, AT5G40790, AT5G40830, AT5G41180, AT5G41265, AT5G41450, AT5G41460, AT5G41470, AT5G41580, AT5G41590,
AT5G41850, AT5G42120, AT5G42200, AT5G42570, AT5G42850, AT5G42895, AT5G43410, AT5G43420, AT5G43680, AT5G44230, AT5G44980, AT5G45730, AT5G46600, AT5G46874, AT5G47290, AT5G47300, AT5G47380, AT5G47550, AT5G47570, AT5G47660, AT5G48750, AT5G49110, AT5G49138, AT5G49280, AT5G49320,
AT5G49370, AT5G49530, AT5G49555, AT5G49840, AT5G49920, AT5G50020, AT5G50040, AT5G51440, AT5G51490, AT5G51900, AT5G52540, AT5G52550, AT5G52552, AT5G53260, AT5G53270, AT5G53850, AT5G54210, AT5G54720, AT5G54850, AT5G54855, AT5G54970, AT5G55350, AT5G55400, AT5G55410, AT5G55505,
AT5G55508, AT5G55580, AT5G55855, AT5G56140, AT5G56940, AT5G57035, AT5G57300, AT5G57310, AT5G57460, AT5G57510, AT5G58000, AT5G58005, AT5G58100, AT5G58480, AT5G58490, AT5G58530, AT5G59240, AT5G59760, AT5G59945, AT5G59950, AT5G60460, AT5G60990, AT5G61050, AT5G61140, AT5G61290,
AT5G61330, AT5G61400, AT5G61412, AT5G61710, AT5G61890, AT5G62200, AT5G62340, AT5G62510, AT5G62580, AT5G62660, AT5G63100, AT5G63130, AT5G63170, AT5G63410, AT5G63690, AT5G63830, AT5G64320, AT5G64480, AT5G65440, AT5G65480, AT5G65620, AT5G65650, AT5G65860, AT5G65880, AT5G65990,
AT5G66060, AT5G66420, AT5G66810, AT5G66840, AT5G67020, AT5G67290, AT5G67455, ATB BETA, ATB' GAMMA, ATCHR12, ATCHX8, ATCSA-1, ATG8C, ATG8E, ATGLR1.2, ATGRIP, ATHXK4, ATI1, AtIPCS3, ATK2, ATL43, ATMAP4K ALPHA1, ATRER1C1, ATS, ATS9,
ATVPS33, ATX1, ATXR6, ATZW10, AUG2, AXS2, B73, BARD1, BAS, BBX21, BCA5, BETA-VPE, BGAL3, BGLU15, BGLU3, BGLU7, BGLU8, BGLU9, bHLH093, BOR5, BPM1, BPM4, BS14A, BSK10, BSK11,
BSK3, BSK7, BSK9, BT3, BTI3, BUBR1, BZIP25, BZO2H1, C4H, CAC3, CAK4, CAM4, CAT5, CCD7, CcdA, CCP2, CCR1, CDC48C, CDI, CDT1, CEL5, CEN2, CER9, CESA1, CESA2,
CESA5, CEV1, CGR3, ChiC, CHR1, CHX25, CIL, CINV1, CK1, ckl4, CKS, CLC-D, CLC-E, CLE14, CLE16, CLE41, CLE43, CLH1, CLPP6, CNGC10, CNGC15, CNGC18, CNI1, COB, COL3,
COR15A, COR413-PM1, COR47, COS1, COX17, CPK15, CPK16, CPK4, Cpn60alpha2, CPR1, CPSF73-II, cPT4, CRCK2, CRF8, CRK32, CRK42, CRR21, CRT1b, CSD2, CSI1, CSY3, CYCD7;1, cycp3;1, CYP706A1, CYP709B2,
CYP716A2, CYP71A19, CYP71B10, CYP76C2, CYP81F2, CYP96A5, CYSB, DBP1, DDB2, DEAR2, DEAR3, DGK1, DGK7, DGR2, DHS1, DIC3, DL1C, DOF6, DPA4, DRB4, DRH1, DRT102, E2F3, ECR1, EDA3,
EDA30, EIF2, ELC, ELO3, emb1129, emb1473, emb1644, emb1692, EMB175, EMB1789, EMB1968, EMB2219, emb2411, EMB2730, emb2737, emb2742, EMB2771, EMB2795, EMB3135, EMB3143, EMB93, EML3, ENODL14, ENODL16, ENODL17,
ENODL19, ERD1, ERD10, ERD3, ERD7, ERF11, ESE2, ETP1, EXLA2, EXLA3, EXO84B, EXPA12, EXPB1, EXPB3, EYE, FACE2, FAD6, FBA8, FBH1, FBH2, FBP7, FBW2, FDM3, Fes1C, FHIT,
FIO1, FIP1, FLA13, FLA15, FLA16, FLA17, FPF1, FRI, FRS2, FRS6, FRS9, FU, FUT8, G6PD5, GAD2, GalAK, GALS1, GATA11, GATA6, GATA7, GATL2, GATL3, GAUT1, GAUT11, GAUT13,
GAUT15, GAUT9, GCL1, GDI, GDU6, GG1, GH3.1, GH9A1, GH9B1, GH9B18, GH9B7, GH9B8, GH9C3, GIK, GILP, GIP1, GLC, GLCAK, GLDH, GLE1, GLIP6, GLX1, GLX2-5, GolS1, GolS3,
GONST2, GOS12, GPP1, GRF10, GRF8, GRP20, GSA1, GSL04, GSTF10, GSTU23, GSTU6, GT18, GTB1, GTE7, GTE8, GulLO1, GUS2, HAG1, HAI3, HAL3A, HBP5, HCA2, HCF107, HCF152, HFR1,
HGPT, HK3, HKL3, HMGA, HMT-1, Hop2, HPR3, HSF1, HSFA3, HSFB2A, HTA12, HTB2, HVA22D, HVA22E, HVA22K, IAA5, ICK1, IGPD, ILP1, iqd2, IQD20, IQD23, IQD25, IQD3, IRT2,
JAZ3, KDTA, KEA1, KEA2, KEA4, KIN1, KIN2, KNAT2, LARP6a, LAS1, LBA1, LBD11, LBD9, LCR68, LCR69, LCR9, LDL1, LEA14, LEA18, LGT9, LHCA1, LHCB6, LOG9, LOH1, LPP2,
LPP3, LRS1, LSF1, LSH2, LST8-1, LTI30, LTI78, LTP2, LUP1, MAGO, MAK10, MAN1, MAP2A, MAPKKK14, MAPKKK18, MAPR2, MAPR4, MBAC1, MCCA, MCM10, MCM2, MCM9, MCT2, MEE25, MEE26,
MEE27, MEE31, MEE48, MEF20, MEI1, MES3, MES6, MES9, MFP1, MGT4, MGT7, MIF3, MIR157c, MIR166d, MIR168b, MIR172b, MIR398a, MIR777, MMD1, MORF1, MORF3, MORF6, MOS2, MPK19, MPK20,
MRH2, MRLK, MRPL11, MSR1, MSR2, MTHFR1, MTHFR2, mtHsc70-1, MTO1, MTO3, MUR3, MYB25, MYB3R-5, MYB56, MYC2, NAC027, NAC048, NAC050, NAC058, NAC067, NAC069, NAC075, NAGS1, NAKR2, NAP57,
NATA1, NCED6, NCRK, NDF5, NDL2, NDL3, NDP1, NEK1, NEK3, NF-YB3, NF-YC1, NF-YC7, NFU1, NFU4, NFU5, NG1, NIMIN-2, NKS1, NP2, NP3, NRAMP2, NRP1, NRS/ER, NTMC2T5.1, NTRA,
NUDT2, NUDX1, NUDX19, OEP16-1, OEP7, OGG1, OPR1, OPT4, OPT8, ORP1C, OTLD1, OVA5, P58IPK, PAB6, PAD2, PAO3, PAO5, PAP15, PAP25, PAP9, PAPS3, PAT2, PBC2, PDC3, PDCB1,
PDE331, PDF1.5, PDIL1-5, PDV1, PELPK2, PERK10, PERK14, PERK15, PERK4, PERK7, PEX11D, PEX13, PEX6, PFC1, PFK2, PGL34, PGPS2, PH1, PHB3, PHOT2, Phox1, PHS1, PHT1;7, PHT3;1, PI-4KBETA2,
PI4K GAMMA 1, PIA1, PIL6, PIN5, PIP1;4, PIRL8, PLA-I{beta]2, PLA2-BETA, PLP3a, PLP3b, PMAT1, PME38, PMM, PMP, POLA3, POM1, PP2C5, PP2CG1, PPa4, PPC4, PRA1.B1, PRA1.B2, PRA1.B4, PRA1.B6, PRA1.F4,
PRA1.G1, PRA8, PREP2, PRF5, PRHA, PRP4, PS1, PSAT1, PSBO1, PTAC3, PTAC5, PTP1, PTR1, PUB18, PUB22, PUB43, PUB45, PUP14, PUX3, PYD4, PYL12, PYL7, PYR4, QUA1, RAB18,
RAB1C, RABA1g, RABH1a, RABH1d, RACK1C_AT, RAD23A, RAD23B, RAD4, RAD9, RALFL24, RANGAP1, RAP2.1, RAP2.10, RAP2.6, RAP2.9, RARE1, RAS1, RBL3, RCAR1, RDUF2, RECQ4A, RECQL2, RFC3, RHA1, RHA3A,
RHA3B, RHD1, RHM1, RHON1, RHS12, RIBA2, RIC3, RKP, RLK, RLK902, RNS1, ROC3, ROC5, ROF1, ROL5, ROPGEF11, ROS3, RPE, RSW10, RSW3, RSZ22, RTFL4, RTNLB13, RWA2, S1P,
SAP7, SAR1, SARA1A, SAUR26, SCAMP2, SCL28, SCL8, SCP2, scpl48, scpl50, SCRL23, SD3, SDG20, SDH4, SEC15A, SEN2, SERAT1;1, SERPIN1, SGT, SGT1A, SGT1B, SHN2, SHV2, SHY2, SIEL,
SIP3, SIRB, SK13, sks15, sks3, sks5, SKS6, SLK1, SLOMO, SLT1, SMP1, SNRK2.1, SNRK2.3, SNRK2.5, SOL1, SPA2, SPDS3, SPHK2, SPL1, SPL12, SPPL3, SPPL5, SPS2F, SR34b, SRF8,
SRO1, SRO5, SRPK4, SRS2, SRS7, ST2A, STN8, STOMAGEN, STP6, STR16, STV1, SUC7, SUN2, SUS2, SUT2, SUVR4, SVL4, SVR1, SWI3C, SYP111, SYP21, SYP32, SYTA, TAF11b, TAF12,
TAF13, TAP38, TBL16, TBL19, TBL2, TBL23, TBL24, TBL41, TCP11, TCP17, TET3, TEX1, TH9, THH1, THIC, TIC, Tic20-I, Tic20-II, TIFY7, TIM13, TIM50, TLP-3, TLP2, TLP7, TMT3,
TOM3, TOP3A, TOR, TPPI, TPR3, TPS11, TRM25, TRM4, TROL, TRS120, TRX5, TRXF1, TRZ1, TT5, TTN1, TUA6, U2.2, U2AF35B, U60.2F, UBC12, UBC4, UBL5, UBP1A, UBP25, UBP6,
UBP7, UCC3, UDG4, UGT71B6, UGT72B3, UGT78D3, UGT85A4, UGT85A5, UMAMIT43-psi, UMAMIT44, UNE2, UPL2, URO, USP, UTR1, UVI4, VAB1, VDAC4, VDAC5, VFB1, VIP2, VPS35C, VPS46.1, VPS46.2, WAG2,
WCRKC1, WEE1, WIH1, WIN1, WIP3, WPP1, WRKY15, WRKY26, WRKY58, WRKY8, XIB, XLG2, XRCC3, XT2, XTH20, XTH6, XTH8, XXT5, YUC7, YY1, ZFHD1, ZFP8, ZWI
